Set: ewings
Species: Homo sapiens
Database: Harmonizome dataset GeneRIF Biological Term Annotations
Set type: biological term
Association: gene-biological term associations from literature-supported statements describing functions of genes
Measurement: association by literature curation

Genes (56):
ABCB1 ABCC1 ACKR3 ALDH2 CASP8 CAV1 CCN3 CD34 CD86 CD99 CDKN1B CDKN2A CFL1 CLTA CTLA4 CXCR4 ERG ETAA1 EWSR1 EZR FLI1 FOXO1 FUS GHRHR GSTM4
HDGF HPSE HSPB1 IGF1 IGF1R IGFBP3 KCMF1 MAPK14 MIR125B2 MIR34A MIRLET7A1 NGFR NKX2-2 NPM1 NR0B1 PARP1 PDGFRB PIK3CD SH2D1B SP1 STEAP1 THBS1 THBS2 TNFRSF10A TNFSF10
TNFSF11 TP53 TPD52 TRIP6 VEGFA XAGE1B
